phosphatidylinositol 3-kinase binding
Homo sapiens, Gene Ontology annotations

Binding to a phosphatidylinositol 3-kinase, any enzyme that catalyzes the addition of a phosphate group to an inositol lipid at the 3' position of the inositol ring.

Identifier: GO:0043548
Synonyms: phosphoinositide 3-kinase binding; PI3K binding
Parent terms: is a protein binding
Child terms with annotated genes: phosphatidylinositol 3-kinase regulatory subunit binding (12); phosphatidylinositol 3-kinase catalytic subunit binding (3)
Aspect: molecular function
Evidence codes: IBA biological aspect of ancestor; IDA direct assay; IEA electronic annotation; IPI physical interaction; ISS sequence or structural similarity

Genes annotated directly (11):
- BECN1 (beclin 1): enables, IPI with PIK3C3 PMID:23878393; IBA
- CORO1A (coronin 1A): enables, IDA PMID:11094157
- LCK (LCK proto-oncogene, Src family tyrosine kinase): enables, IPI with PIK3C3 PMID:7504174
- DAB2IP (DAB2 interacting protein): enables, IDA PMID:19033661
- IRS1 (insulin receptor substrate 1): enables, IPI with UniProtKB:P26450 PMID:16043515; IPI with PIK3R1 PMID:7782332; ISS; IEA
- BECN2 (beclin 2): enables, IBA
- IGF1R (insulin like growth factor 1 receptor): enables, IPI with PIK3R1 PMID:7541045; IEA
- TYRO3 (TYRO3 protein tyrosine kinase): enables, IPI with PIK3R2 PMID:10627473
- HCST (hematopoietic cell signal transducer): enables, IDA PMID:10426994; IEA
- PIK3R1 (phosphoinositide-3-kinase regulatory subunit 1): enables, ISS
- INSR (insulin receptor): enables, IPI with PIK3R1 PMID:7537849; IPI with PIK3R1 PMID:8276809; IEA

Genes annotated directly: enables, IEA (5):
- FYN (FYN proto-oncogene, Src family tyrosine kinase)
- JAK2 (Janus kinase 2)
- IRS2 (insulin receptor substrate 2)
- CALM3 (calmodulin 3)
- INSRR (insulin receptor related receptor)

Further genes annotated to more specific terms (11):
SACK1B, CD2AP, CBL, PTPN13, FBXL2, NLRC3, SACK1A, PIK3AP1, PIK3R2, FOXM1, GSN
